Regulon: SMB binding targets (part 2 of 3)
Species: Arabidopsis thaliana
Database: Plant Cistrome DAP-seq (O'Malley et al. 2016)
Family: NAC
Product: NAC (No Apical Meristem) domain transcriptional regulator superfamily protein
GEO sample: GSM1925595
Assay: DAP-seq on PCR-amplified, unmethylated leaf genomic DNA
Peaks: 23913
Target rule: peak summit from 1,000 bp upstream to 200 bp downstream of the gene start

Genes with a peak near their start, continued:
AT1G73980, AT5G56520, AT5G05710, AT1G48640, PAB1, AT3G60647, AT2G22580, LECRKA4.3, AT3G17800, AT1G29210, AT1G21528, AT1G30755, AT1G29720, AT1G10350, AT5G37200, AT1G21529, LWD2, AT5G13350, AT3G05950, AT3G52260, AT5G48680, BGAL1, AT4G30030, AT3G06330, AT5G44940,
RPB5E, AT1G52540, CPSF100, AT3G17750, AT5G15400, GRH1, AT4G17650, AT2G47560, AT1G80450, AT1G63535, TAF13, GATL4, ABIL4, AT5G22960, AT4G09130, CRF1, NFU5, MET18, VEL1, EDA35, WRKY25, AT3G08530, AT4G34320, GMI1, CCR1,
AT1G51770, AT2G04810, GH9B6, AT5G18755, PUB19, AT5G07610, AT1G10050, AT5G58990, AT1G74460, AT1G34570, AT1G59865, AT4G16720, AT2G14080, AT2G27560, CLE14, AT3G52980, TAPX, AT3G47020, AT1G67590, ATBRXL2, AT2G17723, AT4G11680, AT3G21295, AMT1;5, AT1G80290,
AT1G68200, AT5G58300, AT3G15440, AT3G55646, TGG1, AT1G69890, AT5G46440, AT4G22370, AT1G05280, ATG2, AT2G46787, AT2G47690, PLL5, AT5G19210, AT5G36230, OTP70, AT4G35980, AT1G61330, AT5G17980, AT3G47550, ARP, CRK36, AT1G56320, SWEET12, AT3G60328,
AT4G30790, RR16, AT3G44170, AT1G78940, AT5G65040, AT4G21780, AT1G08530, NAP, AT1G68568, AT3G57450, AT3G06630, AT4G09970, AT5G25930, ASE3, GLIP1, AT1G20800, GRX480, DVL21, AGL30, AT1G56060, AT2G28710, AT1G16489, GSTF7, PER64, ALDH12A1,
AT3G63290, AT5G46650, AT1G72010, AT5G51980, RABB1C, AT3G10780, AT1G51900, CAM3, AT1G72780, PRP1, AT1G16680, AT4G15053, IQD26, AT4G05540, AT1G20015, ABCD2, AT4G35320, PGSIP7, AT4G27900, NRAMP6, KPL, CBL3, UNE18, AT4G31615, SUC8,
MIR158a, MIR418, AT1G50790, ABCB12, AT1G19485, AT1G10780, AT1G27170, DIP2, AT3G59110, AT3G02100, AT1G70340, AT1G61850, MPK1, AT2G42300, AT1G49032, ATERDJ3B, AT1G61500, LIF2, AT3G56350, AT4G27880, AT1G49990, IAA14, AT5G15320, AT1G09650, MOS2,
AT3G59750, BG1, NAC083, AT2G46100, AT5G04830, AT3G13224, AT1G24250, AT4G00232, AT4G10290, AT4G18920, VAMP724, NHL25, AT3G11580, AT1G43005, AGL50, AT1G20170, AT4G24265, AT4G29580, VAMP721, LOG5, LAC6, ABCI9, AT1G64050, AT3G44755, SAH7,
AT3G53550, AT5G54010, AT5G23170, CDC20.5, MIR393b, CML42, WYR, AT5G54365, AT1G63340, STH, AT3G19610, AT1G63855, AT3G04600, AT1G53550, EPR1, AT5G06010, AT5G40880, AT1G33970, FLA17, AT1G78720, AT3G11130, EDR2, AT3G12420, HIPP21, AT5G52270,
AT2G14440, AT5G37420, AT1G70030, AT5G10820, AT2G15880, CESA9, AT3G49230, AT1G53330, SK7, AT1G24060, AT3G18190, AT4G21215, AT1G14260, LCR38, GolS4, AT1G29240, AT4G04690, AT3G55890, AT2G46995, AT5G40720, RAB8, HHP2, CYP96A1, SAUR28, AT2G34540,
AT3G12190, AT4G14225, UGT74B1, CLF, CML30, PAC, AT2G41178, MPK17, AT4G12190, AT3G56360, AT1G52930, AT3G61410, ATMYC1, PUX3, AT4G34881, AT4G22530, TRANS11, PERK5, CPK5, UBC29, AT4G26375, ENODL8, AT1G80620, AT1G61880, CCD7,
CLE45, AT1G48280, AT1G64255, AT1G57730, AT2G39630, AGL101, LHCA1, AT3G16200, AT3G01450, AT3G47543, SAL2, AT1G12855, AT1G76290, CYP710A3, AT4G26630, KIS, IMPA-5, MEE51, GPX2, AT1G15010, AT3G57250, AT5G54855, AT4G28670, AT2G38646, AT4G31570,
AT5G19070, ALATS, OPT2, MIR172d, AT1G01150, OCT1, LRX1, KAC2, RTFL19, AT1G61640, AT3G55670, AT3G02670, AT2G05753, AT2G39040, AT2G07020, RLK4, AT3G49830, PTR5, AT4G08910, WOX11, AT5G24390, AT1G80230, COG0212, AT2G29930, AT1G77260,
AT3G47610, AT2G39540, AT5G06750, AT1G28700, AT4G32175, AT4G18690, AT1G33475, AT1G12390, AT3G04660, AT2G44770, AT5G23830, AT1G23530, PDH-E1 BETA, EDA31, AT5G40348, AT1G24420, AT1G64910, MAP65-2, AT3G08947, AT2G37230, RRA3, AT1G79480, AT1G67000, AT1G23110, AT1G02890,
AT1G72500, AT1G10320, AT3G54290, NRPD2A, XRCC3, AT2G15740, RALF23, AT5G57200, TMK1, AT1G70550, AT5G53451, BRG3, FAD5, Hrd1B, RHF2A, ATAUX2-11, AT3G18180, LEP, CRD1, AT5G37000, AT1G77880, AT1G05615, AT5G10660, AT2G33620, SRO5,
NAC103, NUDT11, AT1G01730, AT3G59460, AT5G49900, AT3G07540, CYP96A5, NAC088, AT1G28880, LpxD2, AT3G05350, AT1G33530, PP2-A6, hemf2, WAK2, AT1G29020, CYCP4;3, AT4G36850, UGT73C6, AT3G21945, AT2G02960, AT5G02850, RL5, NAC006, AT3G02880,
AT2G41610, AT4G29420, ENODL14, ACT9, WHY1, AT4G14780, AT1G16650, AT1G13485, MHK, AGD2, AT3G06220, AT5G43450, AT5G17650, AT3G05858, AT5G14210, PQL3, GSTU25, DD11, RLP55, AT3G45820, AT3G62620, AT5G37410, AT1G26730, AT1G69250, arpc2b,
AT4G36000, AT5G03430, AT1G74390, FH3, AT2G24513, AT5G38610, AT1G24267, ATOEP16-4, PAH1, AT5G55350, AT4G33730, AT1G69030, LIN2, JP630, AT3G14595, AT5G10340, AT4G11355, EMB3006, ERF2, XIC, UKL5, SWI1, AT5G47635, AT1G65342, AT5G59250,
MAPKKK16, AT2G20030, AT3G04903, SYTB, AT5G14020, AT5G44375, AT4G33970, PHB4, AT3G57680, AT1G22120, EDA30, AT4G26830, SMT2, AT2G22802, TPX2, AT1G56380, AT2G41840, AT5G27945, AT5G56120, AT2G43740, AT2G42450, AT4G05590, YUC8, AT1G74830, AT3G58035,
AT2G33796, AT1G60570, AT4G17260, RTFL9, FNR2, AT3G43623, SP1L5, AT3G25060, AT1G22430, IPT2, MAP65-8, DL3, AT1G63530, AT5G05820, PP2-B10, AT5G53635, SRF5, AT5G02960, GLTP1, AT3G13930, BRH1, AT1G13310, FEY, AT1G63410, AT5G25560,
ASL1, AT4G16530, AT3G28570, SR, AT5G26330, DHDPS2, AT5G66540, FRA1, pde194, AT2G43180, XTH21, RLK, AT5G10946, ICK5, PI4K GAMMA 7, AT4G23090, AT1G17665, AT1G68400, RALFL12, AT4G31030, ABCG7, UCC2, AT4G00975, AT1G12451, ABCA10,
AT4G08267, PKT4, SK42, BGAL17, AT1G80320, AT5G57640, AT1G65352, AT1G24210, AT1G50680, AT3G02750, AXS1, AT4G26580, SPA3, AT1G51720, AT5G25330, AT1G72840, AT3G08570, AT5G60330, AT5G60710, AT4G00610, AT3G20650, MC9, WRKY50, MBF1A, AT4G18905,
AT1G13755, AT5G41250, PAKRP1, AT5G52180, BHLH32, AT4G32924, NFD3, MEF22, AT2G30710, AT1G12211, AT3G23880, AT5G60060, AT1G52710, AT4G01640, ARO1, SSP4, AT1G66330, AT4G25770, AT1G11170, AT1G36070, RHS16, AT1G22290, AT4G37420, HOG1, AT1G31460,
AL3, AT3G04150, LHT7, AT3G06530, AT3G05990, ABCC10, AT3G03773, AT1G68500, AT4G38100, ABCA12, GGH3, AT3G10060, AT5G57510, AT4G18900, AT2G19320, AT4G03630, AT1G09300, PSBO2, AT5G52550, AT5G25040, LAC12, ORC1B, AT5G24370, AT5G52430, CDSP32,
GAUT12, AT5G02000, PP2-A2, AT3G18460, PELPK2, AT1G27000, AT1G12960, ROPGEF9, AT4G22758, TPP2, RHC1A, AT2G24370, AT4G33840, EM1, SLAH1, THAS1, AT2G21385, AT1G64120, AT4G24050, PERK4, AT3G04855, AT3G06035, AT3G20490, AT5G01734, AT3G24200,
LigB, AT2G16300, GATA19, AT2G20362, AT1G26290, AT4G05470, AT3G09950, AT4G27120, TGA7, NdhT, AT3G11800, AT4G29920, HSF3, ENODL17, AT5G28237, DPE1, AT3G12640, AT5G62065, AT5G60820, PYL2, AT2G36480, AT3G21338, AT1G01400, AT3G01961, AT1G20225,
CHX25, AT2G15730, AT3G01015, AT3G27250, AT2G17010, AT1G64890, ABCG35, CYP705A12, RAC2, AT5G52680, AT2G40450, AT1G27270, PLA2-DELTA, RTFL11, AT5G35730, AT1G28680, AT5G59385, AT3G55640, ATL63, NDB1, MIR171b, AT3G58420, AT4G16930, AT2G40350, RIC3,
MUB6, PAP10, RALFL8, AT5G37540, AT1G61350, AT4G15670, G3Pp3, AT5G61400, AT1G66855, MLP-300B, BPC6, SS3, GLTP3, LACS8, VPS25, AT1G45238, AT3G44006, AT3G54625, AT1G17080, AT1G20250, AT5G02025, AT4G08630, AT3G23460, AT5G07490, AT2G39855,
AUR2, AT1G13840, PnsL2, SDG38, AT3G07580, AT4G30330, AT3G21310, AT5G59732, AT1G01471, IAR3, AT1G03370, AT1G07120, PnsL1, AT5G25550, AT5G01030, AT2G32060, NAP7, AT3G01920, AT3G57890, CIP111, AT4G34950, AT4G22517, SMO1-2, AT5G54420, AHL1,
ILR2, PHYA, AT2G17760, PRP39-2, UMAMIT32, SPP1, AGL103, AT2G05430, AGO7, PE11, AT1G66810, AT1G22860, AT3G17740, AIRP1, AT2G36330, THO1, CRK23, AT3G19274, AT3G01620, AT1G48830, AT4G02760, AT2G43390, UGT85A1, AT1G61740, AT3G10770,
AT3G46930, AT4G31010, CNGC7, CB5-C, AT5G10580, AT3G27865, AT1G18390, AT5G15640, AT1G73600, AGO1, AT5G50340, AT1G32250, NOL, AT1G02710, PIF3, REM22, PA200, AT1G23100, CYP709B2, AT5G46710, AGP6, AT1G14270, AT5G58740, AT5G42740, AT1G11860,
AT4G36170, CAB3, AT1G63206, MDHAR, AT5G01800, ARI16, AT3G27050, AT2G40765, CRTISO, AT1G75260, AT4G30872, AT3G23360, AT1G19020, VIN3, AT1G27260, MGT7, PRMT10, AT3G07810, AT5G17830, MRL7, PAL4, RIC2, AT3G54780, AT1G72800, ANX2,
AT1G79640, AT5G60610, AT4G01985, AT1G34050, CEP2, AT1G34500, AT3G21660, CKS, QQS, AT4G28405, cycp3;1, AT4G14226, CHB3, AT3G28510, SKS1, VPS46.2, AT3G52320, AT2G46308, AT1G16480, mMDH1, SARA1A, BGLU31, AT3G47650, MYB21, IRX15-L,
AT3G61870, AT4G28790, PIMT2, AT4G23915, AT3G61790, AT5G52480, AT1G10455, AT5G44360, SPPL1, AT4G05240, iqd33, AT3G26610, PUB15, LDA, AT1G50870, AT1G74820, AT4G01380, AT1G77270, AT1G09880, RTNLB3, IDL3, AT2G16240, FLA2, AT3G49340, AT2G21430,
AT5G49350, AT5G52410, CLE25, AT5G60285, AT3G02420, AT2G36540, AT5G03590, AT5G65820, CEL5, NFD1, AT5G07030, AT1G13530, CYP78A8, AT3G53860, AT5G54020, VPS35A, CRK5, RTFL6, AT1G19970, AT3G62850, AT2G24285, AT4G08730, BOR5, AT4G09440, AT1G31335,
HSFB4, CTL2, AT3G27640, AT1G65032, PLAT2, AT2G16450, PRA1.A1, RAB1A, GDC1, emb2394, AT2G17190, AFO, AT3G32896, AT1G04910, AT4G35680, NAC094, AT2G33300, PLP8, PRA1.F4, AT2G01175, BPC7, AT5G58980, AT2G30450, AT2G16520, AT2G04845,
HOL2, EBS3, AT1G01500, AT2G21980, AT1G33670, AT5G41550, DHAR2, AT1G24200, LCR2, AT2G27790, AT1G26970, AT5G62780, AT5G26740, AT2G23270, GulLO5, AT2G24170, AT3G61035, AT5G55220, SK19, AT2G44925, AT1G71300, AT4G26582, AT5G13760, AT2G27730, AT2G41473,
CNGC16, AT5G37320, AT3G26130, AT4G23470, AT1G22680, AT1G73020, AT5G65130, AT1G35170, AT5G62150, AT5G65910, UXS5, AT4G09965, LBD27, sks14, FAC19, EMB2766, AT2G17845, AT1G20290, AT1G49730, AT4G04260, AGD15, AT1G41920, FUM2, NDL3, AT1G49405,
AT5G26180, UMAMIT33, GXM3, AT4G02170, AT3G32905, DJ1A, AT2G02370, ABCA11, PIRL3, BG3, AT3G09980, AT1G76580, AT2G30460, AT5G43440, A7, HDH, AT5G13470, AT3G18950, AT1G48950, GulLO3, DUT1, AT1G60640, LAG13, NAC053, CLPR4,
AT4G39795, AT3G56020, AT1G67510, NRT2.6, AO1, AT4G10370, RPS6, BIGYIN, AT1G31720, AT2G46170, AT1G61490, AT1G55530, GLR2.4, GPAT1, BON2, AT1G21580, AT1G29520, TPS04, GSTU14, EIF4G, AT4G34220, AT3G57640, AT3G58610, PBCP, AT1G03540,
AT1G30050, UNE5, AT5G12050, AT4G02660, AT3G45935, AT4G09100, AT5G02830, AT5G42895, AT3G05741, AT3G53402, AT3G22510, GATA12, AT4G11175, CRR4, CRR28, AT5G47229, AT1G56400, AT2G43930, AT3G46950, PDLP3, NTF2A, CHR34, XRCC2, AT1G75900, AT3G08600,
AT5G37050, AT5G56690, AT1G26680, AT1G23850, AT3G03620, AT4G17180, AT2G40720, FAH1, AT2G47880, HDG7, AGL97, EXPA11, AT1G27595, AT5G57410, NOA1, AT3G50674, AT4G20095, AT1G01870, CYP76C4, AT1G22100, AT4G01760, ANAC026, AT2G03750, AT3G45680, AT4G05310,
AT5G60570, MYB49, AT4G14120, KNAT7, AT3G25221, AT3G56160, AT4G17840, AT3G52302, XIE, AT4G33490, ECHIA, AT4G01610, ACHT3, PAH2, AT3G60410, ENO1, AT4G22640, PCAP1, PGSIP1, AT2G07200, LBD1, AT3G25572, AT5G66270, AT3G48195, AT1G31875,
PHOT1, AT2G23834, AT5G45573, AT3G02610, AT3G58400, AT4G11770, SEF, AT1G53250, AT4G21260, ELF5A-3, IGMT4, NAC090, CNX3, ARFA1D, AT4G17660, TPS02, AT2G32130, PTEN1, TRM4, PDLP7, UGT87A2, AT4G32020, WAVE2, AT1G16905, AT2G14500,
AT5G03900, AT1G20967, AT3G57950, SPT, AT1G66360, AT5G43520, AT1G76110, AT5G27220, AT3G57958, AT1G65780, AT5G53500, SGP1, AT2G29860, GGPS6, AT1G43600, BGLU16, AT4G35985, AGL87, AT5G03620, AT4G36230, AT5G23405, CRK30, LOX6, AT1G63205, SPR1,
AT5G14360, AT5G58000, DPD1, ECA4, AT3G15640, AT1G69790, UGT89B1, AT4G27620, AT2G36355, ALDH2B4, AT3G22770, AT5G63940, ACD1, GAUT2, AT3G53365, MAP70-5, AT5G19860, CRK13, ABCA5, AT4G12600, AT2G36570, AT5G52420, LCV2, PIMT1, XSP1,
AT3G29300, AT3G53040, MIR166d, AT5G10730, TASIR-ARF, ROP1, AT1G74220, AT1G08910, AT2G21250, LCAT3, RPH1, AT5G02170, AT1G67120, AT2G21640, UCP2, NIA1, AT4G06701, AT2G24550, CYP96A2, AT1G49150, SWEET2, AT4G13680, PGSIP3, AT5G67620, AT1G26090,
AT1G43980, AT5G09445, AT3G57940, AT1G50120, AT4G24910, AT5G01320, AT1G31960, AT3G48115, AT2G22940, VAB1, AT5G59540, TRX5, AT4G17616, COPT3, AT5G64500, AOX1B, DBR1, AT5G14995, AT4G08455, AT1G55045, AT1G48220, AT3G42850, AT5G37210, HA4, AT5G19670,
GSTU2, AT3G08520, AT1G14910, AT1G23570, AT4G32790, LCR19, DCL1, AT2G35900, EDA1, AT2G38690, AT2G42190, AT4G01130, AT1G61180, SCE1, AT5G03450, AT1G29570, AT1G61440, AT1G25275, AT5G17040, AT2G15110, AT2G17670, TRM3, AT3G08490, AT2G23945, AGL55,
U2.3, AT2G17020, AT1G45688, NDB2, AT2G24580, AT5G12100, CBF2, AT1G33500, AT3G27230, AT4G33560, AT2G46900, GSNAP, AT1G69572, CXE18, AT5G02460, AT2G22955, AT5G16210, AT2G17305, BZIP49, AT1G33710, AT1G77480, AT3G21755, AT2G23110, AT1G53180, AT1G15757,
AT2G02890, AT4G05265, SNC1, AT1G02540, AT2G39920, AT3G44190, AT5G65290, AT3G16850, AT2G48075, AT1G55140, NAC049, PAP6, TRA2, AT2G33180, AT1G19900, BHLH101, AT1G73750, AT5G46270, AT3G24216, FAB1B, AT1G69460, BLOS2, SUO, AT5G60650, MIR398c,
AT3G23510, ABCG12, AT2G41550, MBD4, AT5G42510, AT1G18470, AT4G01995, CP31B, PIRL6, MPK9, AT3G58020, AT5G25170, U2.2, AT4G34930, AT5G38490, SCPL7, CYP72A15, GLP10, AT3G53611, AT2G15029, SR30, AT3G14240, HIS1-3, AT5G57860, AAC3,
UGE1, FLA21, AT2G29250, AT1G74990, MEE23, AT2G35420, emb2742, AT5G58450, XTH16, ARAC5, AT5G62800, AT3G06280, AT1G65500, EMB175, AT1G13930, AT5G11480, AT2G27402, AT2G22520, AT4G21770, AT5G59070, FSD3, AT5G35050, GRP17, PHYLLO, MEE66,
AT5G09840, ATCHX1, AT4G29450, MBR1, MIR156d, AT3G19970, APX5, PMT1, AT4G17560, AT2G43240, AT2G31271, AT1G27070, AT2G41820, AT2G11270, DMR6, IAR4, SAMBA, AT5G61550, AT5G09850, DCI1, AT1G23040, AT3G22072, AT2G31390, C2, AT2G19120,
NTRC, AT2G44175, CPT, ATWHY2, FLS2, EML3, AT2G42750, AT1G23180, AT1G62760, AT2G32320, AT4G18540, ABCA7, TBL14, DMP1, AT5G52490, AT3G60270, AT4G07408, AT4G18080, AT1G06830, IMPA-6, AT2G02880, AT2G40270, AT1G32700, AT1G55460, XLG2,
USP, AT1G53815, AT3G03405, AT4G14990, BCAT-2, CYP86C1, AT2G01010, MIR167a, AT1G74440, GSTL2, AT1G03960, scpl2, AT3G44400, AT4G31510, AT3G16350, AT3G11370, CYP705A2, ATCHX5, AT3G13140, AT3G02430, AGP12, AT1G74450, HEMB1, ARGAH1, AT3G50695,
AT1G05270, UMAMIT28, AT1G01260, CYP86C4, ABCB17, AT1G50580, MYB11, AT3G46360, PAB6, AT5G43140, AT3G03890, AT1G73340, AT3G62040, ABCI21, C/VIF1, AT5G55100, AT4G09090, PLDGAMMA3, ABCB9, AT2G44090, AT4G38825, AT1G48953, SUVR2, AT4G37295, AT1G72580,
AT4G12170, AT4G33150, ISI1, ATBFRUCT1, AT4G31740, AT4G39300, AT1G66660, AT1G61575, AT2G01210, AT3G24517, ABCB18, AT2G12170, VPS34, AT5G51340, AT1G10770, AT3G51270, AT5G47260, AT4G31070, AT3G56900, AT3G58440, PRX52, AT3G56810, UBC33, AT5G38720, scpl28,
AT2G32650, AT4G05220, QWRF4, MSL5, FUT6, AT5G04030, MIR167c, AT3G55920, UXS6, AT3G51250, AT1G77580, AT3G11770, AT2G46560, AT3G04550, AT2G28060, AT5G26190, AT1G19720, AT2G29290, AT5G10690, COBL7, AT5G54870, AT3G58410, CYP71A15, AT4G38840, MAP2B,
AT5G24316, MEE48, EDL2, AT4G16920, AT5G56400, RALFL7, AT1G33925, AT1G52615, AT3G47180, PUP16, BSK3, AT5G15620, AT1G73950, AT1G25988, OFP4, ARCK1, AT5G56530, AT5G57820, EPF2, AT4G02160, AT3G17070, AT2G30380, ENODL20, AT3G58220, PYR4,
AT4G26380, AT1G75510, AT1G06100, AT1G73875, AT1G33020, AGP13, ATSRL1, AT5G08390, ADNT1, AT3G50990, AT1G03230, AT3G17152, AT3G48237, AT5G23390, AT3G23420, AT5G37430, AOX2, CLE9, AT1G76770, AT3G13223, AT3G12545, AT4G04320, AT5G04480, AT5G59105, AT4G32800,
AT1G76530, NCLPP7, UTr7, AT4G23580, AT3G11450, AT1G33230, AT2G24390, TAF14, GMD1, CRK12, AT5G41780, AT2G01870, XERICO, DFB, AT1G14060, AT5G16610, AT5G57760, TTL4, AT2G08986, AT1G21695, AT4G33780, AT1G31950, AT4G24420, AT4G28370, AtVEX1,
AT2G33390, AT2G17705, AT5G08320, SHN1, OZF1, AT1G58120, AT1G14820, AT1G63190, WRKY49, AT1G48870, AT1G32860, XERO1, KLCR3, AT4G32440, CYP78A6, AT3G54000, SKIP1, SVL4, AT5G09770, AT5G60070, AT1G61667, AT5G26731, AT1G55930, AT5G10830, TXND9,
UF3GT, AT1G49900, AT3G30705, AT1G25472, FRS12, AT5G44960, AT1G59850, AT5G66120, AT1G31390, AT2G21727, AT1G11710, Nek7, AT1G49010, AT1G48550, AT2G42395, AT1G71780, MIR394a, AT1G75580, AT5G35950, AT3G16610, CYTC6A, DRT101, DOGT1, AT2G16730, AT1G31175,
AT3G58900, AT1G07460, AT2G35430, BPG2, AT3G10080, CHR4, RLP30, AT1G76610, AT3G51390, NRAMP2, AT2G02630, AT2G42960, AT4G02325, AT3G13680, AT4G05380, AT3G43180, AT5G67640, AT2G45750, PSAE-1, AT3G58877, KRP6, JAZ3, CRK31, AT5G29560, TBL24,
TIM50, AT2G01630, CYP71B25, AT2G19890, AT1G49290, AT3G12850, TUB4, AT3G03320, AT4G37432, AT2G27670, SPPL5, AT3G12730, AT2G26470, AT3G28155, AT1G66430, RKD2, AT5G53895, AT3G48940, AT3G27400, HFR1, AT1G26800, FIM1, PAI3, PUB12, NAC015,
AT3G02315, RPN12b, bZIP7, LCR54, AT5G05900, RTNLB13, CBL2, ST2A, AT1G52910, AT5G48710, NUDT10, HRD, AT3G01322, MSL4, ABCG5, AT2G25520, ABCA9, AT5G11410, AT3G51190, MAPKKK5, SK13, AT2G40070, AT5G52330, AT2G03110, AT4G10480,
AT5G57580, SPDS3, AT1G13470, ABCI14, AT1G10330, AT5G66150, AT4G22240, DCP1, SGR2, CRK15, PIR121, AT1G24095, RDM4, AT5G42420, HEMA3, UBP25, AT1G63570, AT5G25490, AT1G09060, AT3G46800, AT4G27875, AT2G43120, AT5G09820, PDLP1, AT3G63320,
AGP22, AT1G63522, AT5G60310, AT5G63225, AT3G44590, AT5G24080, AT1G47280, AT4G28150, AT1G33010, MS2, AT3G13410, RTFL3, ENDO5, PLL4, AT3G22723, AIG1, AT4G27290, SCO1, AT1G06135, AT4G19440, AT5G13440, ProT3, AT3G27416, CNX2, AT5G05880,
RKD4, AT3G09960, AT2G05812, AT5G07135, ANNAT4, ckl12, AT5G06790, PDV2, RAD5, AT1G05960, ZAT7, MIR2111a, AT5G62510, AT3G62422, AT1G09500, AT1G30190, ERCC1, AT3G60180, AT3G49810, AT1G33470, AT5G44440, TIL2, AT4G28430, AT2G12905, AT2G21960,
AT1G04645, ERL1, POLGAMMA1, ROPGEF7, TCH4, AT1G20110, AT4G08740, AT5G37590, PECT1, AT1G51650, AT4G03285, AT3G54520, AT4G08540, SKIP3, AT5G38550, EXO70A2, AT5G14011, AT5G45113, AT5G16730, UBA 2, BAM3, UGD1, AT1G52450, AT4G24015, AT2G01023,
AT3G57030, MKK3, GRP2B, PSKR2, AT1G22570, AT3G06640, AT1G61095, HGL1, AT3G42150, DREB2A, AT5G50410, AT5G33421, AT5G14030, AT3G45330, TUA2, AT2G30990, AT1G58050, HO4, TK1a, AT1G64235, AT2G43700, AT1G52720, LUG, AT1G28260, AT3G46500,
APT1, AT5G50180, AT4G23330, GL2, AT2G21380, WOX5, AT2G05320, AT1G63740, AT1G75060, AT3G04350, MIR160b, AT3G27630, PIS1, AT4G26280, AT2G16245, AT5G43400, AT1G36510, MUM4, AT1G67400, AT5G64010, ACS2, AT5G18780, GSTU16, AT5G18320, AT1G67520,
AT2G21220, AT4G18320, AT5G16990, AT2G45540, AT3G48131, AT5G62420, ACD2, AT1G20240, AT2G26240, PRA8, AT2G13900, AT2G34170, AT3G15040, AT3G01190, AT3G09320, MPK5, AT1G30757, EXPA21, GPAT9, AT4G02310, XTH10, CLE22, CRK14, AT1G13410, AT5G41765,
AT4G28650, AT4G35380, AT4G10820, TRM31, AT5G03830, AT1G04540, HB23, MIR834, AT1G72130, AT4G12650, EXPA4, AT1G05700, SOS2, AT3G54310, AT3G58600, GRL, AT5G19473, AT3G60770, MMZ1, AT1G66860, ACA9, AT1G70250, AT4G21705, AT4G39670, AT5G65440,
AT3G43950, BIN2, CARA, AT5G65220, AtIPCS3, AT4G29110, AT3G07820, MYB58, AT2G26610, AT1G67410, UGE3, AT2G21780, CIPK19, TT8, AT1G14225, AT2G46375, MLO13, AT5G18910, AT3G06000, GulLO7, TRM23, AT1G69860, AT5G25050, AT4G35220, AT5G41530,
AT5G63690, BLH3, TTG1, AT1G57850, SK9, AT5G20440, AT3G05625, ATLP-1, PLT1, AT5G07910, AT2G33850, AT1G32160, AT3G30805, AT5G01120, AT1G24580, AT2G47740, ERF53, AT5G14980, LGT5, CYP86C2, GAPC2, AT3G43250, AT5G19170, AT3G54190, AT2G29780,
AT5G57060, AT5G22788, AT5G28910, AT2G34380, AT5G28730, AT3G26616, AT3G49551, AT4G01895, AT1G26320, PMT2, TIM13, NF-YB3, ABO6, TBL18, AT2G41190, MIR2111b, CDC25, CCH, AT2G32050, AT5G20080, AT3G45760, AT3G22345, AT5G53770, AT1G68820, AT3G22104,
SEN2, AT1G80150, AT2G05790, AT1G03506, AT1G20210, AT3G60070, SYD, AT1G47770, GIF3, BGLU43, AT3G55420, AT2G34010, ADS4, AT4G34420, DRT112, HCEF1, CRF7, GER1, AT3G26950, AT1G08790, TES, ARP2, ERF1-3, EMB2083, AT5G17470,
CBL5, IAA11, AT3G44100, AT3G21650, AT5G23535, AT1G23450, AT1G78910, AT1G56620, AT3G29340, AT5G38590, AT3G46086, GEX3, AT3G27860, AT5G48690, AT1G55210, UBQ9, DML1, AT2G02720, UGP3, XCP2, AT2G30540, AT5G65920, smB, PKS1, AT4G25150,
AT3G07070, LIP1, AT5G39020, TCX2, AT2G03330, AT1G72290, AT3G26880, AT3G22600, AT5G47920, SRS, TSD2, AT5G48660, AT3G26140, AT4G16008, BIP3, AR192, PP2-A3, AT3G13275, AT5G45500, ABCC7, AT2G43160, ASA1, AT1G71140, AT3G18840, PSD2,
AT5G42050, NAC050, AT3G12502, TRFL1, AT3G57020, LHCB4.3, AT1G13850, AT3G32960, AT3G25597, AT3G05620, FIB2, AT5G41774, LCL1, AT5G14602, BIM3, AT1G60505, AT2G05765, AT3G44955, FLA12, AT4G04404, AT3G18880, AT3G14200, AT4G37409, AT5G13380, AT1G14020,
AT3G28540, AT5G52380, AT2G29370, AT3G10460, AT5G36210, AT4G01230, RPN1B, AT3G05746, AT3G47170, AT3G14470, CSLB01, AT1G22660, PRR9, AT1G08580, RPB5D, GDU2, AT4G09120, AT5G04730, TBL13, AT4G20720, AT2G25360, AT2G24300, TUA4, scpl21, AT5G03820,
AT3G60075, AT5G16870, TT12, U49.1, AT3G63480, ERD3, ATUBC2-1, AT3G07115, AT1G23640, AT5G25420, AT2G18340, AT5G27550, AT2G38255, AT5G50900, AT1G22080, CBL, RABG3B, AT2G31700, AT1G51035, AT1G19110, MPK14, AT5G10740, PDF1.3, AT4G36130, AT5G23970,
AT3G50290, EMB1270, AT5G38386, AT5G12236, ACHT4, AT4G08520, PSBX, AT3G06890, AT3G62840, AT1G64450, AT1G49580, AT3G25410, AT1G28870, AT5G06280, AT2G34224, AT1G31240, IDD1, AT4G00840, RPS10B, AT5G17795, AT3G60897, AT2G41200, AT2G25330, PERK7, AT1G61360,
AT3G61310, ROC4, OCT5, AT2G11891, GUT2, AT5G04710, ATLIG4, PGIP1, AT1G53633, UKL3, AT5G46490, AT2G05360, EC1.3, AT3G18670, AT3G57850, AT1G69520, AT3G27025, HSC70-1, EMB1793, AT5G14610, AT4G03200, AT2G15695, UPS1, AT4G10603, AT1G21440,
ABCA6, AT5G42490, FTSH1, CYP76C6, AT1G72850, AT4G05270, AT5G49640, AT5G42010, AT4G25290, NHL1, AT1G65160, ICK1, ARR15, AT3G57980, AT4G31200, AT3G15450, AT3G52900, AT5G08565, AT5G05050, PARP1, AT3G49890, AT4G36860, CIP1, AT2G37540, ERF8,
AT2G33090, AT1G28160, AT1G70790, REM1, AT3G14185, AT5G10695, MSR1, AT2G38500, LCR31, RIC5, SCRL12, AT4G07670, ACR8, AT5G49850, AT1G70720, AT5G49690, AT4G08210, SR34b, AT5G10620, AT5G43460, AT1G62130, AT2G45406, AT1G72180, AT1G05870, AT1G76892
